Gene set: PMC6824625 F9
Species: Homo sapiens
Database: Enrichr library PFOCR Pathways 2023
Study: PMC6824625
Set type: genes read from a pathway figure of a published paper
Resource: https://pfocr.wikipathways.org/

Genes (9):
- LATS1 (large tumor suppressor kinase 1)
- CCN1 (cellular communication network factor 1)
- IL6 (interleukin 6)
- SRC (SRC proto-oncogene, non-receptor tyrosine kinase)
- MMP2 (matrix metallopeptidase 2)
- CDH1 (cadherin 1)
- MMP9 (matrix metallopeptidase 9)
- YAP1 (Yes1 associated transcriptional regulator)
- PDK1 (pyruvate dehydrogenase kinase 1)
